microRNA set: Rybp
Species: Mus musculus
Database: miEAA, TransmiR Transcription factors precursor

microRNAs (13):
mmu-mir-101c, mmu-mir-17, mmu-mir-18a, mmu-mir-1933, mmu-mir-19a, mmu-mir-19b-1, mmu-mir-20a, mmu-mir-340, mmu-mir-6236, mmu-mir-6977, mmu-mir-7021, mmu-mir-8109, mmu-mir-92a-1
